W-84
Homo sapiens, Probes & Drugs

Targets (5):
- CHRM2 (cholinergic receptor muscarinic 2): allosteric modulator; biochemical pActivity 7.5; cellular pActivity 6.39
- CYP1A2 (cytochrome P450 family 1 subfamily A member 2): biochemical pActivity 4.5
- CYP2C19 (cytochrome P450 family 2 subfamily C member 19): biochemical pActivity 4.5
- KMT2A (lysine methyltransferase 2A): biochemical pActivity 4.45
- MEN1 (menin 1): biochemical pActivity 4.45
